Organism: Candida parapsilosis CDC317
Source: Gene Ontology annotations
Aspect: molecular function
Evidence codes: IEA electronic annotation

Genes annotated directly (1):
- RAS1 (Ras family GTPase): enables, IEA

GO term: UTP binding
Binding to UTP, uridine 5'-triphosphate.
Identifier: GO:0002134
Parent terms: is a pyrimidine ribonucleotide binding; is a anion binding
